Sodium 4-aminosalicylate
Homo sapiens, DSigDB

Evidence: PubChem bioassay activity

Targets (1):
- CHRM4 (cholinergic receptor muscarinic 4)
